Organism: Mus musculus
Source: MSigDB 2026.2.Mm, Mammalian Phenotype Ontology

Members (6):
- Abcb4 (ATP-binding cassette, sub-family B member 4)
- Amfr (autocrine motility factor receptor)
- Atp7b (ATPase, copper transporting, beta polypeptide)
- Relb (Relb proto-oncogene, NFKB subunit)
- Sec61a1 (SEC61 translocon subunit alpha 1)
- Trp53 (transformation related protein 53)

Gene set: MP_LIVER_CIRRHOSIS
liver disease in which the occurrence of fibrotic nodules cause diffuse damage to parenchymal cells, disruptions in microcirculation, vascular anatomy and hepatic architecture, resulting in hepatic dysfunction and ultimately, hepatic failure
Exact source: MP:0003046
